dorsal periventricular hypothalamus
Danio rerio, Alliance of Genome Resources curated wild-type expression

Diencephalic nucleus which is part of the dorsal hypothalamic zone and is located periventricularly. From Neuroanatomy of the Zebrafish Brain.

Identifier: ZFA:0000199
Parent terms: is a anatomical entity; is a multi-tissue structure; part of dorsal hypothalamic zone
Aspect: zebrafish anatomy

Genes expressed here (89):
- ar (androgen receptor): (Adult, RNA in situ) PMID:18816841
- tac3a (tachykinin precursor 3a): (Adult, RNA in situ) PMID:22430310; (Adult, RNA in situ) PMID:22689988
- hcrt (hypocretin neuropeptide precursor): (Adult, RNA in situ) PMID:19966231
- ntsr1 (neurotensin receptor 1 (high affinity)): (Adult, RNA in situ) PMID:31030196; (Adult, RNA in situ) PMID:25421126; 1 more
- angpt1 (angiopoietin 1): (Juvenile:Days 30-44, RNA in situ) PMID:26108626
- fdx1b (ferredoxin 1b): (Adult, RNA in situ) PMID:29486070
- fdx1 (ferredoxin 1): (Adult, RNA in situ) PMID:29486070
- tac1 (tachykinin precursor 1): (Adult, RNA in situ) PMID:22430310
- dre-mir-221 (microRNA 221): (Adult, RNA in situ) PMID:17711588
- dlx5a (distal-less homeobox 5a): (Adult, RNA in situ) PMID:32497078
- pcdh19 (protocadherin 19): (Adult, RNA in situ) PMID:25612302
- septin8a (septin 8a): (Adult, RNA in situ) PMID:28414113
- grm5a (glutamate metabotropic receptor 5a): (Adult, RNA in situ) PMID:23047810
- id1 (inhibitor of DNA binding 1, HLH protein): (Adult, RNA in situ) PMID:26107416
- gfod2 (Gfo/Idh/MocA-like oxidoreductase domain containing 2): (Adult, RNA in situ) PMID:32197942
- gfra1b (gdnf family receptor alpha 1b): (Adult, RNA in situ) PMID:20572899
- fbrsl1 (fibrosin like 1): (Juvenile:Days 30-44, RNA in situ) PMID:28626003
- cyp11c1 (cytochrome P450, family 11, subfamily C, polypeptide 1): (Adult, RNA in situ) PMID:29486070
- npy (neuropeptide Y): (Adult, RNA in situ) PMID:29329911
- gad1b (glutamate decarboxylase 1b): (Adult, RNA in situ) PMID:19673006
- anos1b (anosmin 1b): (Adult, RNA in situ) PMID:22472058
- ppp1r1b (protein phosphatase 1, regulatory (inhibitor) subunit 1B): (Adult, immunohistochemistry) PMID:27540357
- septin5a (septin 5a): (Adult, RNA in situ) PMID:28261064
- prok2 (prokineticin 2): (Adult, RNA in situ) PMID:20102264
- mc4r (melanocortin 4 receptor): (Adult, RNA in situ) PMID:24085819
- mtbl (metallothionein-B-like): (Adult, RNA in situ) PMID:26571427
- dre-mir-222 (microRNA 222): (Adult, RNA in situ) PMID:17711588
- ncam1b (neural cell adhesion molecule 1b): (Adult, RNA in situ) PMID:11461158
- lrrtm4l1 (leucine rich repeat transmembrane neuronal 4 like 1): (Adult, RNA in situ) PMID:40183503
- drd2b (dopamine receptor D2b): (Adult, RNA in situ) PMID:23295741
- nos1 (nitric oxide synthase 1 (neuronal)): (Adult, RNA in situ) PMID:28951000
- mchr1b (melanin-concentrating hormone receptor 1b): (Adult, RNA in situ) PMID:19827161
- hcrtr2 (hypocretin receptor 2): (Adult, RNA in situ) PMID:17941721
- slco1c1 (solute carrier organic anion transporter family, member 1C1): (Adult, RNA in situ) PMID:31797746
- pmchl (pro-melanin-concentrating hormone, like): (Adult, RNA in situ) PMID:31030196
- cyp17a1 (cytochrome P450 family 17 subfamily A member 1): (Adult, RNA in situ) PMID:29486070
- cyp21a2 (cytochrome P450 family 21 subfamily A member 2): (Adult, RNA in situ) PMID:29486070
- cyp19a1b (cytochrome P450 family 19 subfamily A member 1b): (Adult, RNA in situ) PMID:15474538
- kiss1ra (KISS1 receptor a): (Adult, immunohistochemistry) PMID:31471710
- ncam2b (neural cell adhesion molecule 2b): (Adult, RNA in situ) PMID:11461158
- cdh6 (cadherin 6): (Adult, RNA in situ) PMID:25612302
- grm1a (glutamate metabotropic receptor 1a): (Adult, RNA in situ) PMID:23047810
- maoa (monoamine oxidase a): (Adult, RNA in situ) PMID:16917825
- bpifcl (BPI fold containing family C, like): (Adult, RNA in situ) PMID:28801581
- dre-mir-153a (microRNA 153a): (Adult, RNA in situ) PMID:17711588
- septin3 (septin 3): (Adult, RNA in situ) PMID:28261064
- fbrs (fibrosin): (Juvenile:Days 30-44, RNA in situ) PMID:28626003
- mrap2a (melanocortin 2 receptor accessory protein 2a): (Adult, RNA in situ) PMID:24085819
- chata (choline O-acetyltransferase a): (Adult, RNA in situ) PMID:17941721
- mrap2b (melanocortin 2 receptor accessory protein 2b): (Adult, RNA in situ) PMID:24085819
- mt2 (metallothionein 2): (Adult, RNA in situ) PMID:26571427
- ncam1a (neural cell adhesion molecule 1a): (Adult, RNA in situ) PMID:11461158
- kcnk10a (potassium two pore domain channel subfamily K member 10a): (Adult, RNA in situ) PMID:29074372
- dlx6a (distal-less homeobox 6a): (Adult, RNA in situ) PMID:32497078
- cyp11a1.2 (cytochrome P450 family 11 subfamily A member 1, tandem duplicate 2): (Adult, RNA in situ) PMID:29486070
- th (tyrosine hydroxylase): (Adult, RNA in situ) PMID:25421126; (Hatching:Long-pec, RNA in situ) PMID:25421126
- dre-mir-139 (microRNA 139): (Adult, RNA in situ) PMID:17711588
- grm5b (glutamate metabotropic receptor 5b): (Adult, RNA in situ) PMID:23047810
- cyp11a1.1 (cytochrome P450 family 11 subfamily A member 1, tandem duplicate 1): (Adult, RNA in situ) PMID:29486070
- tafa2: (Adult, RNA in situ) PMID:29339520
- kiss2 (kisspeptin 2): (Adult, RNA in situ) PMID:28801581; (Adult, RNA in situ) PMID:18927220; 1 more
- mir92b (microRNA 92b): (Adult, RNA in situ) PMID:17711588
- septin8b (septin 8b): (Adult, RNA in situ) PMID:28414113
- grm8b (glutamate metabotropic receptor 8b): (Adult, RNA in situ) PMID:35769333
- gfod1 (Gfo/Idh/MocA-like oxidoreductase domain containing 1): (Adult, RNA in situ) PMID:32197942
- id2a (inhibitor of DNA binding 2a): (Adult, RNA in situ) PMID:26107416
- crhb (corticotropin releasing hormone b): (Adult, RNA in situ) PMID:17436299
- hrh3 (histamine receptor H3): (Adult, RNA in situ) PMID:32743878
- id3 (inhibitor of DNA binding 3): (Adult, RNA in situ) PMID:26107416
- dlx2a (distal-less homeobox 2a): (Adult, RNA in situ) PMID:32497078
- pth4 (parathyroid hormone 4): (Adult, RNA in situ) PMID:28148780
- septin5b (septin 5b): (Adult, RNA in situ) PMID:28261064
- hsd3b2 (hydroxy-delta-5-steroid dehydrogenase, 3 beta- and steroid delta-isomerase 2): (Adult, RNA in situ) PMID:29486070
- cyp17a2 (cytochrome P450, family 17, subfamily A, polypeptide 2): (Adult, RNA in situ) PMID:29486070
- smim20 (small integral membrane protein 20): (Adult, RNA in situ) PMID:33385537
- gnaq (G protein subunit alpha q): (Adult, immunohistochemistry) PMID:36437928
- pcdh17 (protocadherin 17): (Adult, RNA in situ) PMID:25612302
- grm8a (glutamate metabotropic receptor 8a): (Adult, RNA in situ) PMID:35769333
- hsd3b1 (hydroxy-delta-5-steroid dehydrogenase, 3 beta- and steroid delta-isomerase 1): (Adult, RNA in situ) PMID:29486070
- zbtb18 (zinc finger and BTB domain containing 18): (Adult, RNA in situ) PMID:26107416
- lepr (leptin receptor): (Adult, RNA in situ) PMID:19941865
- fosab (Fos proto-oncogene, AP-1 transcription factor subunit b): (Adult, RNA in situ) PMID:28502661
- letm1 (leucine zipper and EF-hand containing transmembrane protein 1): (Adult, RNA in situ) PMID:35697381
- mchr1a (melanin-concentrating hormone receptor 1a): (Adult, RNA in situ) PMID:19827161
- dlx1a (distal-less homeobox 1a): (Adult, RNA in situ) PMID:32497078
- nts (neurotensin): (Larval:Day 6, RNA in situ) PMID:25421126; (Larval:Day 4, RNA in situ) PMID:25421126; 1 more
- htr1d (5-hydroxytryptamine receptor 1D): (Adult, RNA in situ) PMID:18839395
- anos1a (anosmin 1a): (Adult, RNA in situ) PMID:22472058
- drd2a (dopamine receptor D2a): (Adult, RNA in situ) PMID:23295741
